Lipoatrophy
Homo sapiens, Enrichr library GeDiPNet 2023

Set type: genes associated with a disease
Resource: http://gedipnet.bicnirrh.res.in/

Genes (77):
- DOLK (dolichol kinase)
- SGCD (sarcoglycan delta)
- LMNA (lamin A/C)
- LDB3 (LIM domain binding 3)
- PPARG (peroxisome proliferator activated receptor gamma)
- MYPN (myopalladin)
- AGPAT2 (1-acylglycerol-3-phosphate O-acyltransferase 2)
- RBM20 (RNA binding motif protein 20)
- SDHA (succinate dehydrogenase complex flavoprotein subunit A)
- SCN5A (sodium voltage-gated channel alpha subunit 5)
- MYH6 (myosin heavy chain 6)
- PSEN1 (presenilin 1)
- TNNI3 (troponin I3, cardiac type)
- CAVIN1 (caveolae associated protein 1)
- ACTB (actin beta)
- FKTN (fukutin)
- TMPO (thymopoietin)
- GATAD1 (GATA zinc finger domain containing 1)
- CAV1 (caveolin 1)
- DSG2 (desmoglein 2)
- BANF1 (barrier to autointegration nuclear assembly factor 1)
- PSEN2 (presenilin 2)
- ADAR (adenosine deaminase RNA specific)
- TCAP (titin-cap)
- WWTR1 (WW domain containing transcription regulator 1)
- FUCA1 (alpha-L-fucosidase 1)
- FBN1 (fibrillin 1)
- FLNA (filamin A)
- CRYAB (crystallin alpha B)
- FOS (Fos proto-oncogene, AP-1 transcription factor subunit)
- NEXN (nexilin F-actin binding protein)
- SLC25A24 (solute carrier family 25 member 24)
- PDGFRB (platelet derived growth factor receptor beta)
- RBM28 (RNA binding motif protein 28)
- PLN (phospholamban)
- PIK3R1 (phosphoinositide-3-kinase regulatory subunit 1)
- ACTC1 (actin alpha cardiac muscle 1)
- TNNC1 (troponin C1, slow skeletal and cardiac type)
- LMNB2 (lamin B2)
- CLMP (CXADR like cell adhesion molecule)
- WRN (WRN RecQ like helicase)
- PRDM16 (PR/SET domain 16)
- RNASEH2A (ribonuclease H2 subunit A)
- PIK3CA (phosphatidylinositol-4,5-bisphosphate 3-kinase catalytic subunit alpha)
- IFIH1 (interferon induced with helicase C domain 1)
- PPCS (phosphopantothenoylcysteine synthetase)
- MYH7 (myosin heavy chain 7)
- RAF1 (Raf-1 proto-oncogene, serine/threonine kinase)
- DMD (dystrophin)
- NEBL (nebulette)
- ACTN2 (actinin alpha 2)
- COL3A1 (collagen type III alpha 1 chain)
- ANKRD1 (ankyrin repeat domain 1)
- ABCC9 (ATP binding cassette subfamily C member 9)
- RNASEH2C (ribonuclease H2 subunit C)
- SAMHD1 (SAM and HD domain containing deoxynucleoside triphosphate triphosphohydrolase 1)
- TPM1 (tropomyosin 1)
- LAMA4 (laminin subunit alpha 4)
- FHL2 (four and a half LIM domains 2)
- TREX1 (three prime repair exonuclease 1)
- PSMB8 (proteasome 20S subunit beta 8)
- RNASEH2B (ribonuclease H2 subunit B)
- BSCL2 (BSCL2 lipid droplet biogenesis associated, seipin)
- TAF1A (TATA-box binding protein associated factor, RNA polymerase I subunit A)
- TXNRD2 (thioredoxin reductase 2)
- TNNT2 (troponin T2, cardiac type)
- MYBPC3 (myosin binding protein C3)
- BAG3 (BAG cochaperone 3)
- PLIN1 (perilipin 1)
- TTN (titin)
- VCL (vinculin)
- ZMPSTE24 (zinc metallopeptidase STE24)
- POLR3A (RNA polymerase III subunit A)
- DES (desmin)
- INSR (insulin receptor)
- CSRP3 (cysteine and glycine rich protein 3)
- CAP2 (cyclase associated actin cytoskeleton regulatory protein 2)
